Relations of Homo sapiens HYAL1 in MSigDB transcription factor motif sets, through Pathway Commons

HYAL1 has its expression controlled by PAX4; SREBF1.